# ZNF599 (zinc finger protein 599)

Organism: Homo sapiens
Source: ChEA3, Enrichr query co-occurrence library
Content: the 300 genes that most often appear with the factor in gene lists submitted for enrichment analysis

Co-occurring genes (299):
EGR1, PXDN, HHAT, ZNF606, CADPS2, SMIM29, ZNF302, NCOA3, SERPINB8, CHD6, ARRDC4, ZNF571, MRTFA, LRIG1, ZNF287, PTP4A3, PIGU, HOOK2, DLEC1, MEIS1, PKN1, CCNG2, ZNF572, DDR2, FGFR1,
POPDC1, KCNMA1, AURKB, TP53INP1, BHLHE40, ZNF772, ZNF569, GNPDA1, FZD9, PGF, SOX4, PDE4DIP, VSIG2, LPAR1, CADM1, TRIM36, PTPRN2, ZNF420, ZKSCAN7, PMEPA1, ZFP90, RFX3, ZNF844, NBEA, HOOK1,
COLEC11, CACNA1A, CELSR1, ZNF30, ZNF300, DNER, ZFHX3, LGALS12, ABCG1, PDPK1, CYP21A2, COL5A1, MXI1, ZNF607, ZNF528, PLPPR3, CCN2, PCDHGA5, SLFN5, NRXN3, ZNF594, BAZ2B, AUTS2, ZFP14, ZNF610,
SGK3, AFF3, NR4A2, ZFP37, SYNE1, ZNF175, ZNF546, ZNF43, SLC40A1, FAT4, TET1, MAP1B, ZNF345, FMO4, GEM, MN1, ZNF112, ZNF226, ZNF608, BCL6, ZNF792, ZNF14, FANCA, KLF12, VASH2,
TSPYL5, ZNF502, ITM2C, ZNF462, CHEK2, ZFP3, RHOB, NEDD4L, ABAT, DTNA, ZNF585A, ARHGAP42, DUSP10, BMF, PRKCSH, FRAS1, SRGAP3, NAV2, NRP1, KLHL24, ABCB1, ZNF583, ZNF616, ZNF780B, ZNF181,
FN1, MAP4K5, FOXN3, LGALSL, CXCR4, TOX, CASZ1, ID3, TSC22D3, DDIT4, SYNGR1, ZNF135, EFNA2, ANKRD44, EPHA4, TMEM67, DHX8, PITRM1, ZFP62, ZNF331, ZNF709, ZNF229, ZNF439, ZNF404, NELL2,
VIM, MEIS2, MAML3, NFIA, MELTF, FRY, POLR1G, VWA5A, DPYSL2, CPEB4, LCOR, ZSCAN9, ZNF573, ZNF568, AHNAK, CDKN1C, HYAL1, SGK1, BCL11B, PTCH1, RAI14, ZBTB20, ROBO2, NEURL1, ZNF480,
ZNF248, ZNF682, DST, CDH19, IGFBP5, RIMS3, MAGI2, FANK1, ZSCAN18, QPCT, ZNF84, ZNF91, ZNF347, ZNF570, BCL2, ZEB2, RUNX1T1, TNC, SORCS2, FRMD4B, MCF2L, PALLD, PCDHB16, LRIG3, MSI2,
TNRC6C, DIP2C, GATD3, GNAL, PLCE1, GLIS3, SH3PXD2A, ZNF880, ARL4C, FMN2, ZBTB10, BEND5, GABRB3, ZFP30, CHST11, PIK3R1, ZMIZ1, BMP4, PSAT1, RNF213, ZNF32, ZNF354C, KALRN, SDK1, N4BP2L1,
FAM20C, BCAT1, SYTL2, NRG1, TENT5A, ALDH5A1, PCDH9, NT5DC2, PIEZO2, SETBP1, ZNF703, TTBK2, BNC2, TTC28, ARNT2, ANK1, DUSP4, ZNF711, SIX4, LTBP3, MCC, PYROXD2, ZNF518B, ZNF605, ZNF790,
CDKN2AIP, PBX1, LOXL2, TRIM45, SLC46A3, SHANK2, ZFP28, CCND1, TLR3, UBASH3B, LZTFL1, ABTB3, UNC5B, TMEM200A, FBXL20, ITGB8, LRP12, ALCAM, RUNX2, ZNF227, ZNF33B, ZNF704, ZNF136, SEMA5A, NMNAT2,
KIF26B, NPPC, DSEL, ATF3, PFKFB3, CAMTA1, NFIB, PRDM2, CXCL10, IGF1R, WDR17, ETS1, STC2, GDPD1, COL1A1, PDE4D, VCAN, DACH1, GNG2, CALCOCO1, IER3, METAP2, ZNF624, AHNAK2
